# prostate cancer

Organism: Homo sapiens
Source: Harmonizome dataset KEGG Pathways
Set type: pathway
Association: protein-pathway associations from curated pathways
Measurement: association by literature curation

Genes (86):
- IKBKB (inhibitor of nuclear factor kappa B kinase subunit beta)
- SOS2 (SOS Ras/Rho guanine nucleotide exchange factor 2)
- PIK3R3 (phosphoinositide-3-kinase regulatory subunit 3)
- CREB3L2 (cAMP responsive element binding protein 3 like 2)
- MAPK1 (mitogen-activated protein kinase 1)
- EGF (epidermal growth factor)
- KLK3 (kallikrein related peptidase 3)
- CASP9 (caspase 9)
- SRD5A2 (steroid 5 alpha-reductase 2)
- AKT3 (AKT serine/threonine kinase 3)
- TCF7 (transcription factor 7)
- PDGFA (platelet derived growth factor subunit A)
- NFKB1 (nuclear factor kappa B subunit 1)
- AR (androgen receptor)
- PIK3CB (phosphatidylinositol-4,5-bisphosphate 3-kinase catalytic subunit beta)
- MAP2K1 (mitogen-activated protein kinase kinase 1)
- CCNE1 (cyclin E1)
- CREB3L3 (cAMP responsive element binding protein 3 like 3)
- CTNNB1 (catenin beta 1)
- GSK3B (glycogen synthase kinase 3 beta)
- FOXO1 (forkhead box O1)
- RELA (RELA proto-oncogene, NF-kB subunit)
- ARAF (A-Raf proto-oncogene, serine/threonine kinase)
- NRAS (NRAS proto-oncogene, GTPase)
- RAF1 (Raf-1 proto-oncogene, serine/threonine kinase)
- KRAS (KRas proto-oncogene, GTPase)
- E2F2 (E2F transcription factor 2)
- CREB3L1 (cAMP responsive element binding protein 3 like 1)
- NFKB2 (nuclear factor kappa B subunit 2)
- PTEN (phosphatase and tensin homolog)
- CREBBP (CREB binding lysine acetyltransferase)
- HRAS (HRas proto-oncogene, GTPase)
- IGF1R (insulin like growth factor 1 receptor)
- EGFR (epidermal growth factor receptor)
- TP53 (tumor protein p53)
- PDGFB (platelet derived growth factor subunit B)
- TGFA (transforming growth factor alpha)
- CDK2 (cyclin dependent kinase 2)
- CREB1 (cAMP responsive element binding protein 1)
- BCL2 (BCL2 apoptosis regulator)
- EP300 (EP300 lysine acetyltransferase)
- RB1 (RB transcriptional corepressor 1)
- CHUK (component of inhibitor of nuclear factor kappa B kinase complex)
- PIK3R1 (phosphoinositide-3-kinase regulatory subunit 1)
- INS (insulin)
- PDPK1 (3-phosphoinositide dependent protein kinase 1)
- SRD5A1 (steroid 5 alpha-reductase 1)
- CREB3L4 (cAMP responsive element binding protein 3 like 4)
- INSRR (insulin receptor related receptor)
- FGFR2 (fibroblast growth factor receptor 2)
- HSP90B1 (heat shock protein 90 beta family member 1)
- GRB2 (growth factor receptor bound protein 2)
- AKT2 (AKT serine/threonine kinase 2)
- PIK3CD (phosphatidylinositol-4,5-bisphosphate 3-kinase catalytic subunit delta)
- E2F1 (E2F transcription factor 1)
- TCF7L1 (transcription factor 7 like 1)
- ATF4 (activating transcription factor 4)
- PIK3CA (phosphatidylinositol-4,5-bisphosphate 3-kinase catalytic subunit alpha)
- AKT1 (AKT serine/threonine kinase 1)
- BRAF (B-Raf proto-oncogene, serine/threonine kinase)
- MAP2K2 (mitogen-activated protein kinase kinase 2)
- PDGFRA (platelet derived growth factor receptor alpha)
- NKX3-1 (NK3 homeobox 1)
- PIK3R2 (phosphoinositide-3-kinase regulatory subunit 2)
- CREB3 (cAMP responsive element binding protein 3)
- BAD (BCL2 associated agonist of cell death)
- FGFR1 (fibroblast growth factor receptor 1)
- PDGFRB (platelet derived growth factor receptor beta)
- PIK3R5 (phosphoinositide-3-kinase regulatory subunit 5)
- E2F3 (E2F transcription factor 3)
- SOS1 (SOS Ras/Rac guanine nucleotide exchange factor 1)
- CDKN1A (cyclin dependent kinase inhibitor 1A)
- TCF7L2 (transcription factor 7 like 2)
- MDM2 (MDM2 proto-oncogene)
- CCND1 (cyclin D1)
- CDKN1B (cyclin dependent kinase inhibitor 1B)
- NFKBIA (NFKB inhibitor alpha)
- CCNE2 (cyclin E2)
- CREB5 (cAMP responsive element binding protein 5)
- ERBB2 (erb-b2 receptor tyrosine kinase 2)
- IGF1 (insulin like growth factor 1)
- IKBKG (inhibitor of nuclear factor kappa B kinase regulatory subunit gamma)
- MAPK3 (mitogen-activated protein kinase 3)
- GSTP1 (glutathione S-transferase pi 1)
- LEF1 (lymphoid enhancer binding factor 1)
- PIK3CG (phosphatidylinositol-4,5-bisphosphate 3-kinase catalytic subunit gamma)

Link: http://www.genome.jp/kegg/pathway/hsa/hsa05215.html
